Organism: Bos taurus
Source: Gene Ontology annotations
Aspect: biological process
Evidence codes: IEA electronic annotation

Genes annotated directly (1):
- DERA (deoxyribose-phosphate aldolase): involved in, IEA

Further genes annotated to more specific terms (17):
URAD, ITPA, ADA, NT5C, A0ABI0P0L4, DCTPP1, SAMHD1, NT5M, DPYD, DUT, GDA, UPP2, CDA, NT5C1A, UPB1, NUDT16, NUDT18

GO term: deoxyribose phosphate catabolic process
The chemical reactions and pathways resulting in the breakdown of deoxyribose phosphate, the phosphorylated sugar 2-deoxy-erythro-pentose.
Identifier: GO:0046386
Synonyms: deoxyribose phosphate breakdown; deoxyribose phosphate catabolism; deoxyribose phosphate degradation
Parent terms: is a organophosphate catabolic process; is a carbohydrate derivative catabolic process
Child terms with annotated genes: purine deoxyribonucleotide catabolic process (7); deoxyribonucleoside triphosphate catabolic process (6); pyrimidine deoxyribonucleotide catabolic process (9)
